Eliurus grandidieri: curated Gene Ontology annotations
Source: UniProt-GOA
Evidence codes: ISS sequence or structural similarity

mitochondrial inner membrane (cellular component, GO:0005743)
- MT-CYB (Cytochrome b): located in, ISS
